Organism: Homo sapiens
Source: Enrichr library Virus-Host PPI P-HIPSTer 2020
Set type: human proteins that interact, or are predicted to interact, with a virus or viral protein
Resource: http://phipster.org/

Genes (9):
YWHAZ, CDK2, YWHAQ, RB1, YWHAG, SFN, YWHAE, YWHAH, YWHAB

Gene list: Human alphaherpesvirus 2 DNA polymerase catalytic subunit (gene: UL30)
